'de novo' IMP biosynthetic process
Homo sapiens, miEAA, miRPathDB GO Biological process mature

microRNAs (2):
- hsa-miR-10a-5p
- hsa-miR-10b-5p
